# PMC2772137 F4

Organism: Homo sapiens
Source: Enrichr library PFOCR Pathways 2023
Set type: genes read from a pathway figure of a published paper
Resource: https://pfocr.wikipathways.org/

Genes (11):
- ACAT1 (acetyl-CoA acetyltransferase 1)
- ACAT3
- FDFT1 (farnesyl-diphosphate farnesyltransferase 1)
- HMGCS1 (3-hydroxy-3-methylglutaryl-CoA synthase 1)
- HSD3B6
- HSD3B3
- HSD3B2 (hydroxy-delta-5-steroid dehydrogenase, 3 beta- and steroid delta-isomerase 2)
- CYP17A1 (cytochrome P450 family 17 subfamily A member 1)
- FDPS (farnesyl diphosphate synthase)
- ACAT2 (acetyl-CoA acetyltransferase 2)
- HSD3B1 (hydroxy-delta-5-steroid dehydrogenase, 3 beta- and steroid delta-isomerase 1)

Study: PMC2772137
